Gene list: DSG2-AS1
Species: Homo sapiens
Database: Enrichr library lncHUB lncRNA Co-Expression
Set type: genes whose expression correlates most with the named gene across public RNA-seq samples
Resource: https://amp.pharm.mssm.edu/lnchub/

Genes (100):
ABHD17C, ABHD3, ANKEF1, ARHGEF35, ARHGEF5, ASXL2, ATP8B1, B3GALNT2, B3GNT3, BCL10, CARMIL1, CARNMT1, CCDC68, CD2AP, CDCP1, CDH17, CDS1, CNNM4, CNOT1, CSNK2A3, CTNND1, DDX18, DDX21, DLAT, DSG2,
ECT2, EPCAM, EPS8, ESRP1, F2RL1, FAM120A, FAM120A2P, FAT1, FBXO34, FHIP1A, FRK, GALNT3, GSKIP, HNF4G, INAVA, IQGAP1, ITGA2, ITGA6, KLF3, KLF5, LGR4, LIMA1, LNX2, LRPPRC, MAP3K21,
MCU, MED14, MISFA, MISP, MST1R, MUC13, MYH14, MYO5B, NCR3LG1, NIPAL1, OPA1, PARP4, PDCD6IP, PKN2, PKP2, PLS1, POF1B, PRDM4, PRELID3B, PRKAA1, PRPF40A, PTBP3, PTPN3, PTPRK, RBM47,
SCYL2, SELENOI, SGPP2, SLC25A24, SLC30A6, SLC35A3, SLC67A2, SPTLC1, SPTY2D1, SRPK1, ST14, STRN, TCF20, TNFRSF10A, TNFRSF11A, TRAPPC8, TWF1, UBE3C, VPS4B, ZDHHC20, ZDHHC23, ZDHHC3, ZDHHC5, ZFP91-CNTF, ZNF468
